GO term: nitric oxide production involved in inflammatory response
Species: Rattus norvegicus
Database: Gene Ontology annotations
Description: The synthesis or release of nitric oxide following a stimulus as part of an inflammatory response, resulting in an increase in its intracellular or extracellular levels.
Identifier: GO:0002537
Synonyms: production of nitric oxide involved in inflammatory response
Parent terms: is a production of molecular mediator involved in inflammatory response
Aspect: biological process
Evidence codes: ISO sequence orthology

Genes annotated directly (2):
- Slc7a2 (solute carrier family 7 member 2): acts upstream of or within, ISO
- Tlr4 (toll-like receptor 4): acts upstream of or within, ISO
